Organism: Homo sapiens
Source: DrugCentral

Targets (8):
- SLC6A2 (solute carrier family 6 member 2): pKi 8.96; transporter
- KCNJ5 (potassium inwardly rectifying channel subfamily J member 5): pIC50 4.387; ion channel
- KCNJ3 (potassium inwardly rectifying channel subfamily J member 3): pIC50 4.317; ion channel
- SLC6A4 (solute carrier family 6 member 4): pKi 8.05; transporter
- SLC6A3 (solute carrier family 6 member 3): pKi 7.22; transporter
- HTR6 (5-hydroxytryptamine receptor 6): pKi 6.34; gpcr
- KCNJ6 (potassium inwardly rectifying channel subfamily J member 6): pIC50 4.194; ion channel
- HTR2C (5-hydroxytryptamine receptor 2C): pKi 6.34; gpcr

Compound: reboxetine
